Organism: Nakaseomyces glabratus CBS 138
Source: Gene Ontology annotations
Aspect: molecular function
Evidence codes: IEA electronic annotation

Genes annotated directly (1):
- EST2 (telomerase reverse transcriptase): enables, IEA

GO term: RNA-directed DNA polymerase activity
Catalysis of the reaction: a 2'-deoxyribonucleoside 5'-triphosphate + DNA(n) = diphosphate + DNA(n+1); RNA-template-directed extension of the 3'-end of a DNA strand by one deoxynucleotide at a time.
Identifier: GO:0003964
Parent terms: is a DNA polymerase activity
